Set: PMC10854592__F2
Species: Homo sapiens
Database: Harmonizome dataset PFOCR Pathway Figure Associations 2024
Description: STAT3 signaling pathway: STAT3 activation is initiated by upstream activity including ligand binding by (a) cytokines (IL-6 and non-IL-6 family members), (b) growth factors (EGF, FGF, etc (Pathway Figure Optical Character Recognition, )
Study: PMC10854592
Link: https://pfocr.wikipathways.org/figures/PMC10854592__F2.html
Set type: pathway
Association: protein-pathway associations extracted from figures in published literature
Measurement: association by literature curation

Genes (7):
CCND1, EGFR, FGR, RHOA, SRC, STAT3, TWIST1
